Organism: Gallus gallus
Source: miEAA, miRTarBase mature

microRNAs (1):
- gga-miR-2131-5p

microRNA set: FHL2
